# PMC3512574 F3

Organism: Homo sapiens
Source: Enrichr library PFOCR Pathways 2023
Set type: genes read from a pathway figure of a published paper
Resource: https://pfocr.wikipathways.org/

Genes (22):
SMAD5, GDF1, SMAD1, ACTR2, BMP5, AMHR2, SMAD7, AMH, TRAF6, TGFB2, SMAD4, TGFBI, LEFTY2, BMP10, PAK2, NODAL, GDF5, BMP4, LIMK1, SMAD2, CDC42, SMAD3

Study: PMC3512574
